Organism: Sus scrofa
Source: Gene Ontology annotations
Aspect: biological process
Further genes annotated only to more specific terms: 409
Evidence codes: IEA electronic annotation

Genes annotated directly: involved in, IEA (5):
RRM2B, CAD, UCKL1, RRM2, I3LV77

GO term: nucleobase-containing small molecule metabolic process
The cellular chemical reactions and pathways involving a nucleobase-containing small molecule: a nucleobase, a nucleoside, or a nucleotide.
Identifier: GO:0055086
Synonyms: nucleobase, nucleoside and nucleotide metabolism
Parent terms: is a nucleobase-containing compound metabolic process; is a small molecule metabolic process
Child terms with annotated genes: nucleoside phosphate metabolic process (387); nucleobase metabolic process (24); nucleoside metabolic process (34); nucleobase-containing small molecule biosynthetic process (12); nucleobase-containing small molecule catabolic process (13)
